Organism: Gallus gallus
Source: Gene Ontology annotations
Aspect: biological process
Evidence codes: IBA biological aspect of ancestor; IEA electronic annotation

Genes annotated directly (1):
- TYMS (thymidylate synthetase): involved in, IEA; IBA

Genes annotated directly: involved in, IEA (4):
- SHMT1 (serine hydroxymethyltransferase 1)
- RRM1 (ribonucleotide reductase catalytic subunit M1)
- DUT (deoxyuridine triphosphatase)
- RRM2 (ribonucleotide reductase regulatory subunit M2)

Further genes annotated to more specific terms (1):
TK1

GO term: dTMP biosynthetic process
The chemical reactions and pathways resulting in the formation of dTMP, deoxyribosylthymine monophosphate (2'-deoxyribosylthymine 5'-phosphate).
Identifier: GO:0006231
Synonyms: dTMP anabolism; dTMP biosynthesis; dTMP formation; dTMP synthesis
Parent terms: is a pyrimidine deoxyribonucleoside monophosphate biosynthetic process; is a pyrimidine deoxyribonucleotide biosynthetic process; is a dTMP metabolic process
Child terms with annotated genes: dTMP salvage (1)
